Organism: Macaca mulatta
Source: Gene Ontology annotations
Aspect: molecular function
Evidence codes: IEA electronic annotation

Genes annotated directly (1):
- KAT2A (lysine acetyltransferase 2A): enables, IEA

GO term: histone glutaryltransferase activity
Catalysis of the reaction: glutaryl-CoA + histone = CoA + H+ + N6-glutaryl-histone.
Identifier: GO:0106229
Parent terms: is a peptide glutaryltransferase activity; is a histone modifying activity
